Organism: Homo sapiens
Source: Harmonizome dataset CTD Gene-Disease Associations
Set type: disease
Association: gene-disease associations by manual literature curation
Measurement: association by literature curation

Genes (1):
ATP6V0A2

Gene list: Wrinkly skin syndrome
Wrinkly skin syndrome (WSS) is characterized by wrinkling of the skin of the dorsum of the hands and feet, an increased number of palmar and plantar creases, wrinkled abdominal skin, multiple skeletal abnormalities (joint laxity and congenital hip dislocation), late closing of the anterior fontanel, microcephaly, pre- and postnatal growth retardation, developmental delay and facial dysmorphism (a broad nasal bridge, downslanting palpebral fissures and hypertelorism). (Orphanet Rare Disease Ontology, Orphanet_2834)
Link: http://ctdbase.org/detail.go?type=disease&acc=MESH:C536750
